Organism: Rattus norvegicus
Source: Alliance of Genome Resources disease annotations
Evidence codes: IEA electronic annotation

Associated genes (1):
- Ttn (titin): implicated via orthology, IEA based on TTN (Hsa), Ttn (Mmu)

Disease: autosomal recessive limb-girdle muscular dystrophy type 2J
An autosomal recessive limb-girdle muscular dystrophy that has material basis in homozygous mutation in the titin gene (TTN).
Identifier: DOID:0110283
Synonyms: LGMD2J; LGMDR10; muscular dystrophy, limb-girdle, autosomal recessive 10; muscular dystrophy, limb-girdle, type 2J
Parent terms: is a autosomal recessive limb-girdle muscular dystrophy
